hyponatremia
Homo sapiens, Harmonizome dataset HPO Gene-Disease Associations

An abnormally decreased sodium concentration in the blood. (Human Phenotype Ontology, HP_0002902)

Link: http://compbio.charite.de/hpoweb/showterm?id=HP:0002902
Set type: phenotype
Association: gene-phenotype associations by mapping disease genes to disease phenotypes
Measurement: association by data aggregation

Genes (20):
- AVPR2 (arginine vasopressin receptor 2)
- BSND (barttin CLCNK type accessory subunit beta)
- CA12 (carbonic anhydrase 12)
- CLCNKA (chloride voltage-gated channel Ka)
- CLCNKB (chloride voltage-gated channel Kb)
- CPOX (coproporphyrinogen oxidase)
- CTNS (cystinosin, lysosomal cystine transporter)
- CYP11B2 (cytochrome P450 family 11 subfamily B member 2)
- ELP1 (elongator acetyltransferase complex subunit 1)
- HMBS (hydroxymethylbilane synthase)
- NR0B1 (nuclear receptor subfamily 0 group B member 1)
- NR3C2 (nuclear receptor subfamily 3 group C member 2)
- OCRL (OCRL inositol polyphosphate-5-phosphatase)
- PRF1 (perforin 1)
- SARS2 (seryl-tRNA synthetase 2, mitochondrial)
- SCN4A (sodium voltage-gated channel alpha subunit 4)
- SCNN1A (sodium channel epithelial 1 subunit alpha)
- SCNN1B (sodium channel epithelial 1 subunit beta)
- SCNN1G (sodium channel epithelial 1 subunit gamma)
- SLC26A3 (solute carrier family 26 member 3)
